Gene list: PMC6943435 F1
Species: Homo sapiens
Database: Enrichr library PFOCR Pathways 2023
Study: PMC6943435
Set type: genes read from a pathway figure of a published paper
Resource: https://pfocr.wikipathways.org/

Genes (9):
- ACLY (ATP citrate lyase)
- ALK (ALK receptor tyrosine kinase)
- EGFR (epidermal growth factor receptor)
- GCLC (glutamate-cysteine ligase catalytic subunit)
- HK2 (hexokinase 2)
- KRAS (KRas proto-oncogene, GTPase)
- LDHA (lactate dehydrogenase A)
- PC (pyruvate carboxylase)
- PCX
